Organism: Homo sapiens
Source: Enrichr library PFOCR Pathways 2023
Set type: genes read from a pathway figure of a published paper
Resource: https://pfocr.wikipathways.org/

Genes (10):
- ATF1 (activating transcription factor 1)
- ATF1-PS
- CREM (cAMP responsive element modulator)
- EGFR (epidermal growth factor receptor)
- GAB1 (GRB2 associated binding protein 1)
- GRB2 (growth factor receptor bound protein 2)
- RHEB (Ras homolog, mTORC1 binding)
- RPS6 (ribosomal protein S6)
- SRC (SRC proto-oncogene, non-receptor tyrosine kinase)
- STAT3 (signal transducer and activator of transcription 3)

Gene set: PMC6823401 F10
Study: PMC6823401
